C1orf61
Homo sapiens, miEAA, miRTarBase mature

microRNAs (9):
hsa-miR-4708-5p hsa-miR-335-5p hsa-miR-5007-5p hsa-miR-143-3p hsa-miR-8087 hsa-miR-4709-3p hsa-miR-4770 hsa-miR-6088 hsa-miR-924
